hydrolase activity, acting on glycosyl bonds
Canis lupus familiaris, Gene Ontology annotations

Catalysis of the hydrolysis of any glycosyl bond.

Identifier: GO:0016798
Synonyms: glycosidase activity
Parent terms: is a hydrolase activity
Child terms with annotated genes: hydrolase activity, hydrolyzing O-glycosyl compounds (89); hydrolase activity, hydrolyzing N-glycosyl compounds (25)
Aspect: molecular function
Evidence codes: IBA biological aspect of ancestor; IEA electronic annotation

Genes annotated directly (1):
- CLN5 (CLN5 intracellular trafficking protein): enables, IBA; IEA

Genes annotated directly: enables, IEA (13):
BST1 MUTYH LOC487083 CTBS MANEAL HPSE LYZF2 MACROD2 MANEA NEIL2 CD38 LOC480492 HPSE2

Further genes annotated to more specific terms (101):
- HYAL1 (hyaluronidase 1)
- FUCA1 (alpha-L-fucosidase 1)
- ADPRH (ADP-ribosylarginine hydrolase)
- LYG2 (lysozyme g2)
- IDUA (alpha-L-iduronidase)
- A0A8I3P6E3
- ABHD10 (abhydrolase domain containing 10, depalmitoylase)
- GBA2 (glucosylceramidase beta 2)
- SARM1 (sterile alpha and TIR motif containing 1)
- OTOGL (otogelin like)
- NEU3 (neuraminidase 3)
- LOC480667 (endoplasmic reticulum mannosyl-oligosaccharide 1,2-alpha-mannosidase)
- SI (sucrase-isomaltase)
- A0A8I3PR69
- ENGASE (endo-beta-N-acetylglucosaminidase)
- GUSB (glucuronidase beta)
- SPACA3 (sperm acrosome associated 3)
- NEU4 (neuraminidase 4)
- SPACA5 (sperm acrosome associated 5)
- GBA3 (glucosylceramidase beta 3)
- NAGLU (N-acetyl-alpha-glucosaminidase)
- PCNA (proliferating cell nuclear antigen)
- GBA1 (glucosylceramidase beta 1)
- LCT (lactase)
- LALBA (lactalbumin alpha)
- LOC119881527 (pancreatic alpha-amylase-like)
- QNG1 (Q-nucleotide N-glycosylase 1)
- MAN2B1 (mannosidase alpha class 2B member 1)
- LOC607396 (beta-galactosidase-1-like protein 2)
- FUCA2 (alpha-L-fucosidase 2)
- GNE (glucosamine (UDP-N-acetyl)-2-epimerase/N-acetylmannosamine kinase)
- MAN1A1 (mannosidase alpha class 1A member 1)
- OGA (O-GlcNAcase)
- MPG (N-methylpurine DNA glycosylase)
- MANBA (mannosidase beta)
- SIRAL1 (SIR2 antiphage like 1)
- A0A8I3N174
- LOC119868914 (uncharacterized LOC119868914)
- MOGS (mannosyl-oligosaccharide glucosidase)
- MAN2A1 (mannosidase alpha class 2A member 1)
- P81709
- CEMIP (cell migration inducing hyaluronidase 1)
- DNPH1 (2'-deoxynucleoside 5'-phosphate N-hydrolase 1)
- PGGHG (protein-glucosylgalactosylhydroxylysine glucosidase)
- GANAB (glucosidase II alpha subunit)
- MYORG (myogenesis regulating glycosidase)
- MGAM2 (maltase-glucoamylase 2 (putative))
- A0A8I3PRP0
- GALC (galactosylceramidase)
- UNG (uracil DNA glycosylase)
- AGL (amylo-alpha-1, 6-glucosidase, 4-alpha-glucanotransferase)
- MAN2A2 (mannosidase alpha class 2A member 2)
- ADPRHL1 (ADP-ribosylhydrolase like 1)
- LOC119873342 (endoplasmic reticulum mannosyl-oligosaccharide 1,2-alpha-mannosidase-like)
- GANC (glucosidase alpha, neutral C)
- GLB1 (galactosidase beta 1)
- EDEM3 (ER degradation enhancing alpha-mannosidase like protein 3)
- OGG1 (8-oxoguanine DNA glycosylase)
- KLB (klotho beta)
- HEXD (hexosaminidase D)
- KL (klotho)
- NTHL1 (nth like DNA glycosylase 1)
- CHIA (chitinase acidic)
- LOC119879923 (pancreatic alpha-amylase)
- MAN1C1 (mannosidase alpha class 1C member 1)
- OARD1 (O-acyl-ADP-ribose deacylase 1)
- GLA (galactosidase alpha)
- HYAL6 (hyaluronidase 6)
- LYG1 (lysozyme g1)
- MGAM (maltase-glucoamylase)
- LYZL4 (lysozyme like 4)
- NEIL1 (nei like DNA glycosylase 1)
- NEU1 (neuraminidase 1)
- GBE1 (1,4-alpha-glucan branching enzyme 1)
- GM2A (ganglioside GM2 activator)
- LOC606786 (beta-galactosidase-1-like protein 2)
- ADPRS (ADP-ribosylserine hydrolase)
- MAN1A2 (mannosidase alpha class 1A member 2)
- OVGP1 (oviductal glycoprotein 1)
- MBD4 (methyl-CpG binding domain 4, DNA glycosylase)
- NAGA (alpha-N-acetylgalactosaminidase)
- TREH (trehalase)
- GAA (alpha glucosidase)
- HYAL4 (hyaluronidase 4)
- TDG (thymine DNA glycosylase)
- LCTL (lactase like)
- CEMIP2 (cell migration inducing hyaluronidase 2)
- EDEM2 (ER degradation enhancing alpha-mannosidase like protein 2)
- SMUG1 (single-strand-selective monofunctional uracil-DNA glycosylase 1)
- NEU2 (neuraminidase 2)
- P81708
- HEXB (hexosaminidase subunit beta)
- NEIL3 (nei like DNA glycosylase 3)
- GLB1L (galactosidase beta 1 like)
- SPAM1 (sperm adhesion molecule 1)
- HEXA (hexosaminidase subunit alpha)
- A0A8I3N1E5
- MACROD1 (mono-ADP ribosylhydrolase 1)
- OTOG (otogelin)
- MAN2C1 (mannosidase alpha class 2C member 1)
- EDEM1 (ER degradation enhancing alpha-mannosidase like protein 1)
